Organism: Homo sapiens
Source: DSigDB
Evidence: PubChem bioassay activity

Targets (23):
- MAP3K5 (mitogen-activated protein kinase kinase kinase 5)
- YES1 (YES proto-oncogene 1, Src family tyrosine kinase): Potency 0.1541 uM
- MTOR (mechanistic target of rapamycin kinase): Potency 2.3281 uM; Potency 5.2119 uM
- RAB9A (RAB9A, member RAS oncogene family): Potency 3.6626 uM
- EHMT2 (euchromatic histone lysine methyltransferase 2): Potency 4.4668 uM; Potency 8.4368 uM
- USP2 (ubiquitin specific peptidase 2): Potency 12.5893 uM
- PAK6 (p21 (RAC1) activated kinase 6)
- CBX1 (chromobox 1): Potency 2.8184 uM
- MAPT (microtubule associated protein tau): Potency 2.2387 uM
- PKM (pyruvate kinase M1/2): Potency 15.8489 uM
- MPHOSPH8 (M-phase phosphoprotein 8): Potency 3.5481 uM; Potency 5.9728 uM
- MAPK1 (mitogen-activated protein kinase 1): Potency 10.0 uM; Potency 28.1838 uM
- THPO (thrombopoietin): Potency 0.2512 uM
- CSNK1G1 (casein kinase 1 gamma 1)
- NPC1 (NPC intracellular cholesterol transporter 1): Potency 2.9093 uM
- PRKN (parkin RBR E3 ubiquitin protein ligase): Potency 2.5929 uM
- CYP3A4 (cytochrome P450 family 3 subfamily A member 4): Potency 7.9433 uM
- ATAD5 (ATPase family AAA domain containing 5): Potency 0.9196 uM
- PAK5 (p21 (RAC1) activated kinase 5)
- SLK (STE20 like kinase)
- TP53 (tumor protein p53): Potency 12.5893 uM
- ARSA (arylsulfatase A): Potency 21.3313 uM
- SMN2 (survival of motor neuron 2, centromeric): Potency 15.8489 uM

Compound: indirubin deriv. 7a
